Organism: Escherichia coli K-12
Source: Gene Ontology annotations
Aspect: molecular function
Evidence codes: IMP mutant phenotype

Genes annotated directly (1):
- apaH (diadenosine tetraphosphatase): enables, IMP PMID:2995325

Further genes annotated to more specific terms (2):
- pphA (phosphoprotein phosphatase 1)
- pphB (phosphoprotein phosphatase 2)

GO term: bis(5'-nucleosyl)-tetraphosphatase activity
Catalysis of the hydrolysis of P(1),P(4)-bis(5'-nucleosyl)tetraphosphate into two nucleotides.
Identifier: GO:0008796
Parent terms: is a pyrophosphatase activity
Child terms with annotated genes: bis(5'-nucleosyl)-tetraphosphatase (symmetrical) activity (3)
